# TG(20:4(8Z,11Z,14Z,17Z)/22:1(13Z)/22:5(7Z,10Z,13Z,16Z,19Z))

Organism: Homo sapiens
Source: Harmonizome dataset HMDB Metabolites of Enzymes
Set type: metabolite
Association: protein-metabolite associations by manual literature curation
Measurement: association by literature curation

Genes (34):
PNLIP LIPC APOA4 CEL APOB PNLIPRP1 PNPLA4 APOC3 PLB1 LIPE CETP APOA5 PNLIPRP2 MTTP LPL MGLL APOE CES1 MOGAT2 CPT1A CD36 APOA1 MOGAT1 SLC27A1 LIPF
MOGAT3 P4HB DGAT2 PNPLA3 LIPA CPT2 CPT1B DGAT1 LIPG

Link: http://www.hmdb.ca/metabolites/HMDB55603
